GO term: COPI-coated vesicle membrane
Species: Canis lupus familiaris
Database: Gene Ontology annotations
Description: The lipid bilayer surrounding a COPI-coated vesicle.
Identifier: GO:0030663
Synonyms: COPI coated vesicle membrane
Parent terms: is a Golgi-associated vesicle membrane; is a coated vesicle membrane; part of COPI-coated vesicle
Child terms with annotated genes: COPI vesicle coat (12)
Aspect: cellular component
Evidence codes: IEA electronic annotation

Genes annotated directly: located in, IEA (14):
- ARCN1 (archain 1)
- COPA (COPI coat complex subunit alpha)
- COPB1 (COPI coat complex subunit beta 1)
- COPB2 (COPI coat complex subunit beta 2)
- COPE (COPI coat complex subunit epsilon)
- COPG1 (COPI coat complex subunit gamma 1)
- COPG2 (COPI coat complex subunit gamma 2)
- COPZ1 (COPI coat complex subunit zeta 1)
- COPZ2 (COPI coat complex subunit zeta 2)
- KDELR1 (KDEL endoplasmic reticulum protein retention receptor 1)
- KDELR2 (KDEL endoplasmic reticulum protein retention receptor 2)
- KDELR3 (KDEL endoplasmic reticulum protein retention receptor 3)
- TMED7 (transmembrane p24 trafficking protein 7)
- VMA12 (vacuolar ATPase assembly factor VMA12)

Further genes annotated to more specific terms (3):
SCYL1, DIPK2A, TMED3
